Relations of Homo sapiens OSBPL9 in MSigDB transcription factor motif sets, through Pathway Commons

OSBPL9 has its expression controlled by ATF1; ATF2; ATF3; CEBPG; CREB1; E2F1; JUN; PAX2; SP1; TCF3.